# LIF-AS1

Organism: Homo sapiens
Source: Enrichr library lncHUB lncRNA Co-Expression
Set type: genes whose expression correlates most with the named gene across public RNA-seq samples
Resource: https://amp.pharm.mssm.edu/lnchub/

Genes (100):
- AGBL5 (AGBL carboxypeptidase 5)
- ATP5MK (ATP synthase membrane subunit k)
- BBLN (bublin coiled coil protein)
- BCL7C (BAF chromatin remodeling complex subunit BCL7C)
- BOLA2 (bolA family member 2)
- BOLA2-SMG1P6 (BOLA2-SMG1P6 readthrough)
- C19orf33 (chromosome 19 open reading frame 33)
- CAPN12 (calpain 12)
- CAVIN3 (caveolae associated protein 3)
- CCDC175 (coiled-coil domain containing 175)
- CCDC71L (coiled-coil domain containing 71 like)
- CCDC73 (coiled-coil domain containing 73)
- CDC42EP1 (CDC42 effector protein 1)
- CDK2AP2 (cyclin dependent kinase 2 associated protein 2)
- CDR2L (cerebellar degeneration related protein 2 like)
- CEBPB (CCAAT enhancer binding protein beta)
- CEBPD (CCAAT enhancer binding protein delta)
- CHRAC1 (chromatin accessibility complex subunit 1)
- CKLF (chemokine like factor)
- CLCF1 (cardiotrophin like cytokine factor 1)
- CMTM7 (CKLF like MARVEL transmembrane domain containing 7)
- CSPG4 (chondroitin sulfate proteoglycan 4)
- CTU1 (cytosolic thiouridylase subunit 1)
- CYBA (cytochrome b-245 alpha chain)
- DDA1 (DET1 and DDB1 associated 1)
- DOK7 (docking protein 7)
- DUSP18 (dual specificity phosphatase 18)
- DYNLT4 (dynein light chain Tctex-type 4)
- EMC6 (ER membrane protein complex subunit 6)
- EME1 (essential meiotic structure-specific endonuclease 1)
- F8A1 (coagulation factor VIII associated 1)
- FKBP1A (FKBP prolyl isomerase 1A)
- GNG5 (G protein subunit gamma 5)
- HIGD2A (HIG1 hypoxia inducible domain family member 2A)
- IER3 (immediate early response 3)
- IER5L (immediate early response 5 like)
- IFITM2 (interferon induced transmembrane protein 2)
- IFITM3 (interferon induced transmembrane protein 3)
- IL11 (interleukin 11)
- INAFM1 (InaF motif containing 1)
- IZUMO3 (IZUMO family member 3)
- JUND (JunD proto-oncogene, AP-1 transcription factor subunit)
- KDELR1 (KDEL endoplasmic reticulum protein retention receptor 1)
- KDELR3 (KDEL endoplasmic reticulum protein retention receptor 3)
- KLF16 (KLF transcription factor 16)
- KRTCAP2 (keratinocyte associated protein 2)
- LIF (LIF interleukin 6 family cytokine)
- MAP2K3 (mitogen-activated protein kinase kinase 3)
- MED25 (mediator complex subunit 25)
- METTL26 (methyltransferase like 26)
- MIF (macrophage migration inhibitory factor)
- MROH6 (maestro heat like repeat family member 6)
- MXD3 (MAX dimerization protein 3)
- NDUFS8 (NADH:ubiquinone oxidoreductase core subunit S8)
- NPAS2 (neuronal PAS domain protein 2)
- NUTF2 (nuclear transport factor 2)
- OR9Q1 (olfactory receptor family 9 subfamily Q member 1)
- OST4 (oligosaccharyltransferase complex subunit 4, non-catalytic)
- PHLDA2 (pleckstrin homology like domain family A member 2)
- PHYKPL (5-phosphohydroxy-L-lysine phospho-lyase)
- PLAUR (plasminogen activator, urokinase receptor)
- PLK3 (polo like kinase 3)
- POLR2J (RNA polymerase II subunit J)
- PPDPF (pancreatic progenitor cell differentiation and proliferation factor)
- PPP1R14B (protein phosphatase 1 regulatory inhibitor subunit 14B)
- PPP1R35 (protein phosphatase 1 regulatory subunit 35)
- PRELID1 (PRELI domain containing 1)
- PRR7 (proline rich 7, synaptic)
- PRRX2 (paired related homeobox 2)
- RBMX2 (RNA binding motif protein X-linked 2)
- RHOF (ras homolog family member F, filopodia associated)
- RP9 (RP9 pre-mRNA splicing factor)
- RPL39 (ribosomal protein L39)
- RPS15 (ribosomal protein S15)
- RRAS (RAS related)
- SEMA3B (semaphorin 3B)
- SH3BGRL3 (SH3 domain binding glutamate rich protein like 3)
- SLC35G4 (solute carrier family 35 member G4)
- SNUPN (snurportin 1)
- SREK1IP1 (SREK1 interacting protein 1)
- SSBP4 (single stranded DNA binding protein 4)
- TAAR5 (trace amine associated receptor 5)
- TBC1D21 (TBC1 domain family member 21)
- TIMP1 (TIMP metallopeptidase inhibitor 1)
- TMEM120B (transmembrane protein 120B)
- TMEM225 (transmembrane protein 225)
- TMEM238 (transmembrane protein 238)
- TMUB1 (transmembrane and ubiquitin like domain containing 1)
- TNFRSF10B (TNF receptor superfamily member 10b)
- TNFRSF12A (TNF receptor superfamily member 12A)
- TRIR (telomerase RNA component interacting RNase)
- UBALD2 (UBA like domain containing 2)
- UBXN11 (UBX domain protein 11)
- UNC93B1 (unc-93B1 regulator of TLR signaling)
- UQCR10 (ubiquinol-cytochrome c reductase, complex III subunit X)
- VDAC2 (voltage dependent anion channel 2)
- ZBTB7A (zinc finger and BTB domain containing 7A)
- ZMAT5 (zinc finger matrin-type 5)
- ZNF579 (zinc finger protein 579)
- ZYX (zyxin)
